Gene set: mrtfa
Organism: Homo sapiens
Source: Harmonizome dataset GeneRIF Biological Term Annotations
Set type: biological term
Association: gene-biological term associations from literature-supported statements describing functions of genes
Measurement: association by literature curation

Genes (8):
CCN1, COL1A2, MRTFA, MYL9, SP1, SRF, TGFB2, TMSB4X
